# regulation of cholesterol biosynthetic process

Organism: Homo sapiens
Source: Gene Ontology annotations
Aspect: biological process
Evidence codes: IDA direct assay; IEA electronic annotation; IMP mutant phenotype; ISS sequence or structural similarity; NAS non-traceable author statement; TAS traceable author statement

Any process that modulates the frequency, rate or extent of the chemical reactions and pathways resulting in the formation of cholesterol.

Genes annotated directly (9):
- MBTPS1 (membrane bound transcription factor peptidase, site 1): involved in, TAS
- KPNB1 (karyopherin subunit beta 1): involved in, TAS
- SEC14L2 (SEC14 like lipid binding 2): involved in, NAS PMID:11226224
- GPR146 (G protein-coupled receptor 146): involved in, IDA PMID:38503280
- ERLIN2 (ER lipid raft associated 2): involved in, IDA PMID:24217618
- AQP8 (aquaporin 8): involved in, IMP PMID:30579780
- MBTPS2 (membrane bound transcription factor peptidase, site 2): involved in, TAS
- LPCAT3 (lysophosphatidylcholine acyltransferase 3): involved in, ISS; IEA
- ERLIN1 (ER lipid raft associated 1): involved in, IDA PMID:24217618

Shown not to apply (1):
- ABCA2 (ATP binding cassette subfamily A member 2): involved in, IDA PMID:21810484

Complexes and other annotated entities (1):
- ERLIN1 (ER lipid raft associated 1): involved in, IDA PMID:24217618

Further genes annotated to more specific terms (24):
CYP7A1, SCAP, ABCG4, SREBF2, MIR548P, INSIG1, ABCG1, QKI, APOE, PRKACA, GNAI1, MIR185, PAQR3, MARCHF6, SREBF1, MAPK1, FGF1, MIR30C1, PRKAA1, MIR96, MIR342, MIR182, MIR98, CHLSN

Identifier: GO:0045540
Synonyms: regulation of cholesterol anabolism; regulation of cholesterol biosynthesis; regulation of cholesterol formation; regulation of cholesterol synthesis
Parent terms: is a regulation of cholesterol metabolic process; is a regulation of sterol biosynthetic process; is a regulation of alcohol biosynthetic process
Regulates: regulates cholesterol biosynthetic process
Child terms with annotated genes: negative regulation of cholesterol biosynthetic process (12); positive regulation of cholesterol biosynthetic process (17)
